Organism: Homo sapiens
Source: Harmonizome dataset NURSA Protein Complexes
Set type: protein complex
Association: protein-protein complex associations by identification of protein in complex recovered using IP-MS
Measurement: protein complex by immuno-precipitation followed by mass spectrometry

Genes (231):
CCT7, RPS8, HNRNPK, EIF2S1, MED24, HSPA6, ALDOA, MED29, RFC4, RPLP0, KIFC1, MED17, ECH1, CNOT1, MED1, NR2F6, SFPQ, EEF1A1, RUVBL2, SYNPO2, EBNA1BP2, TBL3, RPL8, NOLC1, GAPVD1,
KIF2C, ACOXL, RPL18A, SF3B2, MED20, TOP2B, KCTD3, HSD17B4, PTGR3, MED15, MKI67, PPP1CC, RUVBL1, DSP, SNRNP200, NUDC, DDX3Y, DNM3, ACTC1, RPL7, MIDEAS, FBLL1, RBM39, CKAP5, H1-1,
DHX9, EFTUD2, CEP97, ELOA, NOP58, LMNA, KIF23, RPL15, OGT, RBM25, PTBP1, CUX1, TUBB, RPS6, MTHFR, PRPF6, AHNAK2, PHF10, EEF1A2, FEN1, TUBA3E, EIF4A2, DDX39A, RPL13, CCT3,
SSBP3, RPS3, SF3B1, PCBP2, MAP2K2, TUBB4B, DIDO1, PRPF8, R3HDM1, PELP1, KPNB1, DDX5, CDH23, MAGED2, HNRNPA1, MYH9, CDC42BPA, CALD1, RFC2, NACC1, TARDBP, SP1, SHANK3, MAD1L1, RPL13A,
PBRM1, U2AF1, BTBD10, HSP90AB1, LDHB, ZNF638, RBM15, NUP153, GATAD2A, PCBP1, DNM2, DDX50, DCAF17, DCD, XPO1, HSPA1B, POLDIP3, DDX3X, LAS1L, SSBP4, HSP90AA1, ACTB, DKC1, GTF3C5, HDAC1,
BRD4, ALYREF, RFC1, MED13, TUBB6, DDB1, TAPBP, ANAPC4, HSPA1L, RBM14, NAT10, SEPTIN9, WDR5, DDX21, EEF1G, MED12, TPX2, TRIP13, KCTD20, ANXA2, PPFIBP1, RFC5, GTF2I, NPAT, DIABLO,
FHL3, RPL7A, SMARCB1, MED4, DHX15, ACOX1, HNRNPU, RPL11, HSPA8, TOP2A, MED30, MED23, SART1, PRRC2C, SF3A1, ESYT2, NIBAN2, VIM, RPRD2, RRM2, U2SURP, PPP1CB, HCFC1, RBMXL1, RXRB,
DOCK4, EXOSC6, SCAF8, DLD, NUCLEOLIN, RCN1, MED16, ESYT1, ENAH, NF1, RPS4Y1, PDCD10, DDX17, EIF4G1, RPL3, ECI2, ATAD5, PSPC1, CLASP1, HSP90B1, ARHGEF2, USO1, SLTM, KIF26A, MATR3,
NUMA1, TMPO, RACGAP1, DNTTIP1, ACTR5, SPTAN1, FAM120B, RPL6, NPM1, ANLN, RIF1, ILF2, SMC2, EPRS1, RANGAP1, RPL18, CDC5L, HNRNPM, MED14, DDX52, UBAP2L, MTA1, HSPA5, GPS2, TP53BP1,
ELAVL1, ZNF275, APC, RFC3, SF3B3, GTF3C2

Gene list: BL2132 (RBM15)
